Organism: Homo sapiens
Source: Enrichr library KEA 2015
Set type: substrates of a kinase
Resource: http://amp.pharm.mssm.edu/Enrichr

Genes (38):
ABL1, AMPH, CABLES1, CALD1, CDK11B, CDK16, CSNK2A1, CSNK2B, DAB1, DNM1, EIF3F, ESR1, FZR1, GRIN2A, KIF11, LBR, LMNA, LMNB1, MAP2K1, MAPT, MYOD1, NES, PAK1, PPP1CA, PPP1R1B,
PSEN1, PTPN1, RAB4A, RB1, RBL2, RRM2, SRC, STMN1, STXBP1, SYN1, TH, TP53, VIM

Set: CDK11A
